positive regulation of translational initiation by iron
Mus musculus, Gene Ontology annotations

Any process involving iron that activates or increases the rate of translational initiation.

Identifier: GO:0045994
Synonyms: up regulation of translational initiation by iron; up-regulation of translational initiation by iron; upregulation of translational initiation by iron
Parent terms: is a regulation of translational initiation by iron; is a positive regulation of translational initiation
Aspect: biological process
Evidence codes: IDA direct assay; IGI genetic interaction

Genes annotated directly (2):
- Rxra (retinoid X receptor alpha): acts upstream of or within, IGI with Ctbp2 PMID:23775127
- Tnf (tumor necrosis factor): acts upstream of or within, IDA (occurs in hematopoietic stem cell) PMID:11588035
